regulation of spindle assembly
Homo sapiens, Harmonizome dataset GO Biological Process Annotations 2023

Any process that modulates the rate, frequency or extent of spindle assembly. Spindle assembly is the aggregation, arrangement and bonding together of a set of components to form the spindle, the array of microtubules and associated molecules that serves to move duplicated chromosomes apart. (Gene Ontology, GO_0090169)

Link: http://amigo.geneontology.org/amigo/term/GO_0090169
Set type: biological process
Association: gene-biological process associations from curated gene annotations
Measurement: association by literature curation

Genes (30):
PDCD6IP, STIL, RNF4, HSPA1B, DYNC1H1, SASS6, TPR, CHMP1A, CHMP3, CCSAP, DRG1, PLK1, GPSM2, CHMP6, VPS4B, EML3, CHMP7, SENP6, HNRNPU, CHMP1B, CEP97, HSPA1A, CHMP2B, CHMP4A, CPAP,
CHMP5, CHMP4C, CHMP2A, NUMA1, SPAG5
